Cell type: B cell, Skeletal muscle
Species: Homo sapiens
Database: CellMarker 2.0
Cell Ontology: CL:0000236
Papers: High-Dimensional Single-Cell Cartography Reveals Novel Skeletal Muscle-Resident Cell Populations. Molecular cell 2019 (PMID 30922843)
Tissue: Skeletal muscle
Condition: normal

Marker genes (4):
- CD19 (CD19 molecule): experiment (PMID 30922843)
- CD22 (CD22 molecule): experiment (PMID 30922843)
- MS4A1 (membrane spanning 4-domains A1): experiment (PMID 30922843)
- PTPRC (protein tyrosine phosphatase receptor type C): experiment (PMID 30922843)
